# abnormal physiological response to xenobiotic

Organism: Mus musculus
Source: Mouse Genome Informatics, Mammalian Phenotype annotations of single-gene genotypes
Further genes annotated only to more specific terms: 566

any anomaly in the physiological or morphological changes induced by a compound foreign to living organisms  such as changes in blood pressure, changes in hormone or protein levels or hypertrophy or hypotrophy of an organ

Genes whose perturbation gives this phenotype (77):
- Abcc9 (ATP-binding cassette, sub-family C member 9): Abcc9<em3Nich>/Abcc9<em3Nich> PMID:33529173
- Ache (acetylcholinesterase): Ache<tm1Loc>/Ache<tm1Loc> PMID:17194517
- Acvrl1 (activin A receptor, type II-like 1): Acvrl1<tm1Enl>/Acvrl1<+> PMID:26398936
- Adrb1 (adrenergic receptor, beta 1): Adrb1<tm1Bkk>/Adrb1<tm1Bkk> PMID:8693001
- Adrb3 (adrenergic receptor, beta 3): Adrb3<tm1Lowl>/Adrb3<tm1Lowl> PMID:7493988
- Agtr1a (angiotensin II receptor, type 1a): Agtr1a<tm1Unc>/Agtr1a<tm1Unc> PMID:18497303
- Ank2 (ankyrin 2, brain): Ank2<tm1Bnt>/Ank2<+> PMID:20525877
- Asah1 (N-acylsphingosine amidohydrolase 1): Asah1<tm1.1Jhkh>/Asah1<tm1.1Jhkh> PMID:23770692
- Asic3 (acid-sensing ion channel 3): Asic3<tm1Wsh>/Asic3<tm1Wsh> PMID:17553498
- Best2 (bestrophin 2): Best2<tm1Dgen>/Best2<tm1Dgen> PMID:18385076; Best2<tm1Dgen>/Best2<+> PMID:18385076
- Cacna1a (calcium channel, voltage-dependent, P/Q type, alpha 1A subunit): Cacna1a<tm3Maag>/Cacna1a<tm3Maag> PMID:19104150; Cacna1a<tm3Maag>/Cacna1a<+> PMID:19104150; Cacna1a<tm1Maag>/Cacna1a<tm1Maag> PMID:19104150; 1 more
- Cckbr (cholecystokinin B receptor): Cckbr<tm1Tom>/Cckbr<tm1Tom> PMID:11403953
- Ccl21a (C-C motif chemokine ligand 21 (serine)): plt/plt PMID:16473829
- Ccr7 (C-C motif chemokine receptor 7): Ccr7<tm1Rfor>/Ccr7<tm1Rfor> PMID:16473829
- Cdk5r1 (cyclin dependent kinase 5, regulatory subunit 1): Cdk5r1<tm1Lht>/Cdk5r1<tm1Lht> PMID:20832057
- Cyp1a: Cyp1a<tm1.1Bra>/Cyp1a<tm1.1Bra> PMID:19261855
- Cyp1a2 (cytochrome P450, family 1, subfamily a, polypeptide 2): Cyp1a2<tm1Dwn>/Cyp1a2<tm1Dwn> PMID:19261855
- Cyp2e1 (cytochrome P450, family 2, subfamily e, polypeptide 1): Cyp2e1<tm1Gonz>/Cyp2e1<tm1Gonz> PMID:18990727
- Drd3 (dopamine receptor D3): Drd3<tm1Dac>/Drd3<tm1Dac> PMID:9691085; Drd3<tm1Dac>/Drd3<tm1Dac> PMID:15601940
- Egln3 (egl-9 family hypoxia-inducible factor 3): Egln3<tm1Pjr>/Egln3<tm1Pjr> PMID:18332118
- Egr1 (early growth response 1): Egr1<tm1Jmi>/Egr1<tm1Jmi> PMID:15940638
- Eif2b5 (eukaryotic translation initiation factor 2B, subunit 5 epsilon): Eif2b5<tm1Itl>/Eif2b5<tm1Itl> PMID:20826436
- Esr1 (estrogen receptor 1 (alpha)): Esr1<tm1Ksk>/Esr1<tm1Ksk> PMID:18317592
- F2rl1 (F2R like trypsin receptor 1): F2rl1<tm1Wrf>/F2rl1<tm1Wrf> PMID:12511586
- Gabra1 (gamma-aminobutyric acid type A receptor subunit alpha 1): Gabra1<tm1Twr>/Gabra1<tm1Twr> PMID:11331371; Gabra1<tm1.1Uru>/Gabra1<tm1.1Uru> PMID:10548105
- Gata1 (GATA binding protein 1): Gata1<tm2Sho>/Gata1<tm2Sho> PMID:11342429; Gata1<tm2Sho>/Y PMID:11342429
- Ghsr (growth hormone secretagogue receptor): Ghsr<tm1.1Lex>/Ghsr<tm1.1Lex> PMID:18657539
- Gpr55 (G protein-coupled receptor 55): Gpr55<tm1.1Mijr>/Gpr55<tm1.1Mijr> PMID:19805329
- Grin1 (glutamate receptor, ionotropic, NMDA1 (zeta 1)): Grin1<Rgsc174>/Grin1<+> PMID:20345915
- Gstm1 (glutathione S-transferase, mu 1): Gstm1<tm1Gcw>/Gstm1<tm1Gcw> PMID:20178820
- Gstt2 (glutathione S-transferase, theta 2): Gstt2<em1Rmah>/Gstt2<em1Rmah> PMID:39201633
- Gt(ROSA)26Sor (gene trap ROSA 26, Philippe Soriano): Gt(ROSA)26Sor<tm1(RNU6-RNAi:Trpv1)Thch>/Gt(ROSA)26Sor<+> PMID:18249134
- Hacl2 (2-hydroxyacyl-CoA lyase 2): Ilvbl<em1(IMPC)Bay>/Ilvbl<em1(IMPC)Bay> PMID:38987239
- Hprt1 (hypoxanthine phosphoribosyltransferase 1): Hprt1<tm1.1(CAG-Smpd1)Jhkh>/Hprt1<+> PMID:23770692
- Ido1 (indoleamine 2,3-dioxygenase 1): Ido1<tm1Alm>/Ido1<tm1Alm> PMID:30478397
- Ier3 (immediate early response 3): Ier3<tm1Mxw>/Ier3<tm1Mxw> PMID:22550081
- If1 (NDV-induced circulating interferon): If1<l>/If1<l> PMID:8974010
- Il4 (interleukin 4): Il4<tm1Cgn>/Il4<tm1Cgn> PMID:9647229
- Kcne3 (potassium voltage-gated channel, Isk-related subfamily, gene 3): Kcne3<tm1.1Tjj>/Kcne3<tm1.1Tjj> PMID:20051516
- Kcnq3 (potassium voltage-gated channel, subfamily Q, member 3): Kcnq3<tm1Dgen>/Kcnq3<tm1Dgen> PMID:19060215
- Klhl3 (kelch-like 3): Klhl3<tm1.1Slin>/Klhl3<+> PMID:30148674; Klhl3<tm1.1Slin>/Klhl3<tm1.1Slin> PMID:30148674
- Mapk9 (mitogen-activated protein kinase 9): Mapk9<tm1Mka>/Mapk9<tm1Mka> PMID:15272135
- Mir144 (microRNA 144): Mir144/Mir451a<tm1.1Mjwe>/Mir144/Mir451a<tm1.1Mjwe> PMID:20679398
- Mir379 (microRNA 379): Mir379<em1Rnat>/Mir379<em1Rnat> PMID:33398021
- Mir451a (microRNA 451a): Mir144/Mir451a<tm1.1Mjwe>/Mir144/Mir451a<tm1.1Mjwe> PMID:20679398
- Mpg (N-methylpurine-DNA glycosylase): Mpg<tm1Rhe>/Mpg<tm1Rhe> PMID:11463841
- Ncor2 (nuclear receptor co-repressor 2): Ncor2<tm1Rev>/Ncor2<tm1Rev> PMID:19066220
- Nfe2l2 (nuclear factor, erythroid derived 2, like 2): Nfe2l2<tm1Mym>/Nfe2l2<tm1Mym> PMID:11248092; Nfe2l2<tm1Mym>/Nfe2l2<tm1Mym> PMID:18395094
- Nherf1 (NHERF family PDZ scaffold protein 1): Nherf1<tm1Ssl>/Nherf1<tm1Ssl> PMID:17947234
- Nos1 (nitric oxide synthase 1, neuronal): Nos1<tm1Plh>/Nos1<+> PMID:15155789
- Npsr1 (neuropeptide S receptor 1): Npsr1<tm1Bhk>/Npsr1<tm1Bhk> PMID:16829631
- Nr1i2 (nuclear receptor subfamily 1, group I, member 2): Nr1i2<tm1Sakl>/Nr1i2<tm1Sakl> PMID:11248085
- Nr3c1 (nuclear receptor subfamily 3, group C, member 1): Nr3c1<tm1Dage>/Nr3c1<tm1Dage> PMID:19017639; Nr3c1<tm1Dage>/Nr3c1<+> PMID:19017639
- Nts (neurotensin): Nts<tm1Dob>/Nts<tm1Dob> PMID:11427716
- Park7 (Parkinson disease (autosomal recessive, early onset) 7): Park7<tm1Dsp>/Park7<tm1Dsp> PMID:15784737
- Pofut2 (protein O-fucosyltransferase 2): Pofut2<Gt(RST434)Byg>/Pofut2<Gt(RST434)Byg> PMID:20637190
- Ppp1r1b (protein phosphatase 1, regulatory inhibitor subunit 1B): Ppp1r1b<tm1Pggd>/Ppp1r1b<tm1Pggd> PMID:16525043; Ppp1r1b<tm3Pggd>/Ppp1r1b<tm3Pggd> PMID:16525043
- Ptger1 (prostaglandin E receptor 1 (subtype EP1)): Ptger1<tm1Sna>/Ptger1<tm1Sna> PMID:11966527; Ptger1<tm1Sna>/Ptger1<tm1Sna> PMID:15564292
- Ptger3 (prostaglandin E receptor 3 (subtype EP3)): Ptger3<tm1Sna>/Ptger3<tm1Sna> PMID:12837930
- Ryr1 (ryanodine receptor 1, skeletal muscle): Ryr1<tm1.1Inp>/Ryr1<+> PMID:22139840; Ryr1<tm1.1Inp>/Ryr1<tm1.1Inp> PMID:22139840
- Slc12a3 (solute carrier family 12, member 3): Slc12a3<tm1Ges>/Slc12a3<tm1Ges> PMID:20389022
- Slc22a1 (solute carrier family 22 (organic cation transporter), member 1): Slc22a1<tm1Kmgi>/Slc22a1<tm1Kmgi> PMID:17476361
- Slc4a1 (solute carrier family 4 (anion exchanger), member 1): Slc4a1<tm1Llp>/Slc4a1<+> PMID:17409310
- Slc4a8 (solute carrier family 4 (anion exchanger), member 8): Slc4a8<tm1.1Doel>/Slc4a8<tm1.1Doel> PMID:20389022
- Slc6a2 (solute carrier family 6 (neurotransmitter transporter, noradrenalin), member 2): Slc6a2<tm1Mca>/Slc6a2<tm1Mca> PMID:11124980
- Slc6a3 (solute carrier family 6 (neurotransmitter transporter, dopamine), member 3): Slc6a3<tm2Mca>/Slc6a3<tm2Mca> PMID:11172062
- Smad3 (SMAD family member 3): Smad3<tm1Sche>/Smad3<tm1Sche> PMID:17804483; Smad3<tm1Cxd>/Smad3<tm1Cxd> PMID:18434384
- Smpd1 (sphingomyelin phosphodiesterase 1, acid lysosomal): Smpd1<tm1Esc>/Smpd1<tm1Esc> PMID:23770692
- Taar1 (trace amine-associated receptor 1): Taar1<m1J>/Taar1<m1J> PMID:25740289; Taar1<m1J>/Taar1<+> PMID:25740289
- Tacr1 (tachykinin receptor 1): Tacr1<tm1Rhn>/Tacr1<tm1Rhn> PMID:11172050
- Tgfb1 (transforming growth factor, beta 1): Tgfb1<tm1Doe>/Tgfb1<+> PMID:18434384
- Tlr5 (toll-like receptor 5): Tlr5<tm1Flv>/Tlr5<tm1Flv> PMID:20203013
- Trim32 (tripartite motif-containing 32): Trim32<tm1Hdin>/Trim32<tm1Hdin> PMID:22299041
- Trp53 (transformation related protein 53): Trp53<tm1Ldo>/Trp53<+> PMID:11780111
- Trpv1 (transient receptor potential cation channel, subfamily V, member 1): Trpv1<tm1Jul>/Trpv1<tm1Jul> PMID:15121805
- Ucp1 (uncoupling protein 1 (mitochondrial, proton carrier)): Ucp1<tm1Kz>/Ucp1<tm1Kz> PMID:9139827
- Vav2 (vav guanine nucleotide exchange factor 2): Vav2<tm1Tnr>/Vav2<tm1Tnr> PMID:17202406

Identifier: MP:0008872
Synonyms: abnormal physiological response to xenobiotics
Parent terms: is a homeostasis/metabolism phenotype
Child terms with annotated genes: increased physiological sensitivity to xenobiotic (269); decreased physiological sensitivity to xenobiotic (284); abnormal xenobiotic induced morbidity/mortality (164)
